# Esophagus_Kimchi05_96genes

Organism: Homo sapiens
Source: GeneSigDB
Tissue: Esophagus
Study organism: Human
Platform: affy_U133A
Source paper: PMID 15833844, Table2S1

Table 2S. Genes differentially expressed relative to normal epithelium both in BE and ADC

Genes (87):
AGR2, AHNAK, ALDH3A1, ANXA4, AP1S1, ARK2N, ARPC1B, ATP2A3, BEX4, BIN1, BLVRA, BNIP3, CALML3, CEMIP2, CLIC3, COXFA4L2, CRABP2, CRCT1, CREB3L1, CTSS, CYBA, CYP4B1, DUOX1, DUSP6, EHD3,
EPCAM, FAM162A, FAT1, FCER1A, FUCA1, GATA6, GPR35, GPRC5A, HLA-C, HLA-F, HOXB7, HPCAL1, HSD17B11, HSP90B1, IFI30, IGFBP3, IL1RN, IMPA2, KANK1, KIF3B, KRT8, LAMB3, LDOC1, LGALS4, LGALS7B,
MARCKSL1, MICAL1, MKNK2, MVP, NAGK, NDRG2, PDLIM2, PIP5K1B, PIR, PKP3, PLAAT1, PTN, PTPRK, RAB20, RNF141, RRAGD, RRBP1, SEL1L3, SERPINA1, SH3GL1, SLC24A3, SLC39A14, SLC9A1, STN1, TCF3,
TENT5A, TGM3, TMEM176B, TNFRSF10B, TNFRSF12A, TRAM2, TSPAN3, UCP2, VAT1, ZFAND5, ZNF185, ZNF512B
